Muscarinic acetylcholine receptor M4 (CHRM4)
Therapeutic Target Database, successful target

Gene: CHRM4
Synonyms: M4 receptor; CHRM4
Class: GPCR rhodopsin
Function: The muscarinic acetylcholine receptor mediates various cellular responses, including inhibition of adenylate cyclase, breakdown of phosphoinositides and modulation of potassium channels through the action of G proteins. Primary transducing effect is inhibition of adenylate cyclase.

Drugs by highest clinical status
Approved: Tropicamide (antagonist); Diphenidol (antagonist); Methacholine Chloride (inhibitor); ACECLIDINE (inhibitor)
Investigative: VU10007 (inhibitor); VU10010 (inhibitor); CMI-936 (agonist); CMI-1145 (agonist); PTAC (agonist); AF-DX-384 (modulator); Propionic acid 8-aza-bicyclo[3.2.1]oct-6-yl ester (inhibitor); Cremastrine (inhibitor); Acetic acid 8-aza-bicyclo[3.2.1]oct-6-yl ester (inhibitor); GNF-PF-5618 (inhibitor); 1-Methyl-1-(4-pyrrolidin-1-yl-but-2-ynyl)-urea (inhibitor); 1'-Benzyl-3-phenyl-[3,4']bipiperidinyl-2,6-dione (inhibitor); 2,8-Dimethyl-1-oxa-8-aza-spiro[4.5]decan-3-one (inhibitor); FM1-10 (inhibitor); 3-Methyl-7-pyrrolidin-1-yl-hept-5-yn-2-one (inhibitor); 3-(3-benzylamino)-piperidin-2-one (inhibitor); BRL-55473 (inhibitor); 6-Dimethylamino-2-methyl-hex-4-ynal oxime (inhibitor); FM1-43 (inhibitor); 7-Pyrrolidin-1-yl-hept-5-yn-2-one (inhibitor); N-(4-Dimethylamino-but-2-ynyl)-N-methyl-acetamide (inhibitor); Benzoic acid 8-aza-bicyclo[3.2.1]oct-6-yl ester (inhibitor); PF-3409409 (inhibitor); SULFOARECOLINE (inhibitor); 3-Tetrazol-2-yl-1-aza-bicyclo[2.2.2]octane (inhibitor); 7-Dimethylamino-3-methyl-hept-5-yn-2-one (inhibitor); N-methoxyquinuclidine-3-carboximidoyl chloride (inhibitor); 7-Dimethylamino-hept-5-yn-2-one (inhibitor); 2-Methyl-6-pyrrolidin-1-yl-hex-4-ynal oxime (inhibitor); N-methoxyquinuclidine-3-carboximidoyl fluoride (inhibitor); FLUMEZAPINE (inhibitor); ISOLOXAPINE (inhibitor); A-987306 (inhibitor); ISOCLOZAPINE (inhibitor); 4-(4-butylpiperidin-1-yl)-1-o-tolylbutan-1-one (inhibitor)
